Phenotype: resistance to chemicals: increased (tunicamycin)
Species: Candida albicans SC5314
Database: Candida Genome Database phenotype annotations
Parent terms: is a resistance to chemicals: increased

Genes whose perturbation gives this phenotype (1):
- RAP1 (DNA-binding transcription factor): null, homozygous diploid, classical genetics PMID:36416583
